# Bardet-Biedl syndrome 5

Organism: Mus musculus
Source: Rat Genome Database disease ontology annotations
Evidence codes: IAGP association of genotype and phenotype; ISO sequence orthology

A Bardet-Biedl syndrome that has material basis in homozygous mutation in the BBS5 gene on chromosome 2q31.

Genes annotated directly (1):
- Bbs5 (Bardet-Biedl syndrome 5): IAGP from MouseDO; ISO from OMIM; ISO from ClinVar PMID:11342895

Identifier: DOID:0110127
Synonyms: BBS5; BBS5-related condition
Parent terms: is a Bardet-Biedl syndrome
